Relations of Homo sapiens POLD4 in MSigDB transcription factor motif sets, through Pathway Commons

POLD4 has its expression controlled by AHR; CRX; ELF2; ELK1; ESRRA; ETS1; ETS2; ETV4; FOXA1; FOXF2; GATA1; GATA2; GCM1; GTF3A; HNF4A; HSF1; HSF2; ITGAL; JUN; KAT2B; LEF1; MIF; MYOD1; NFE2; NR3C1.
POLD4 has its expression controlled by PAX4; PAX5; PITX2; REPIN1; SMAD1; SMAD4; SP1; SPI1; TFAP4; UBP1.